# Cockayne syndrome

Organism: Homo sapiens
Source: Alliance of Genome Resources disease annotations
Evidence codes: IAGP association of genotype and phenotype; IEA electronic annotation

A syndrome that is characterized by an abnormally small head size (microcephaly), a failure to gain weight and grow at the expected rate (failure to thrive) leading to very short stature, and delayed development.

Associated genes (7):
- ERCC2 (ERCC excision repair 2, TFIIH core complex helicase subunit): implicated via orthology, IEA based on RAD3 (Sce), Xpd (Dme)
- ERCC3 (ERCC excision repair 3, TFIIH core complex helicase subunit): implicated via orthology, IEA based on SSL2 (Sce), hay (Dme)
- ERCC4 (ERCC excision repair 4, endonuclease catalytic subunit): implicated via orthology, IEA based on xpf-1 (Cel)
- ERCC5 (ERCC excision repair 5, endonuclease): implicated via orthology, IEA based on RAD2 (Sce)
- ERCC6 (ERCC excision repair 6, chromatin remodeling factor): implicated via orthology, IEA based on Ercc6 (Mmu), csb-1 (Cel), ercc6 (Dre) | implicated, IAGP PMID:25463447; IAGP PMID:23599700; IAGP PMID:18446857
- ERCC8 (ERCC excision repair 8, CSA ubiquitin ligase complex subunit): implicated via orthology, IEA based on Ercc8 (Mmu), csa-1 (Cel) | implicated, IAGP PMID:19894250; IAGP PMID:21108394
- POLR2A (RNA polymerase II subunit A): implicated via orthology, IEA based on RPO21 (Sce)

Further genes annotated to more specific terms (1):
ERCC1

Identifier: DOID:2962
Synonyms: Cockayne's syndrome; Dwarfism-Retinal Atrophy-Deafness Syndrome; Neill-Dingwall syndrome; Progeria Like Syndrome; Progeria-Like Syndromes; progeroid nanism
Parent terms: is a autosomal recessive disease; is a syndrome; is a Nervous System Heredodegenerative Disorders; is a Multiple Abnormalities; is a Dwarfism
Child terms with annotated genes: XFE progeroid syndrome (2); Cockayne syndrome A (1); Cockayne syndrome B (1); cerebrooculofacioskeletal syndrome (4)
